Organism: Homo sapiens
Source: Probes & Drugs

Targets (11):
- ALOX5 (arachidonate 5-lipoxygenase): antagonist
- HTR2A (5-hydroxytryptamine receptor 2A): cellular pActivity 5.54
- HTR2B (5-hydroxytryptamine receptor 2B): cellular pActivity 5.0
- KCNH2 (potassium voltage-gated channel subfamily H member 2): biochemical pActivity 5.36
- LTB4R (leukotriene B4 receptor): antagonist
- OPRK1 (opioid receptor kappa 1): biochemical pActivity 4.62
- PDE4D (phosphodiesterase 4D): biochemical pActivity 5.37
- PTGS1 (prostaglandin-endoperoxide synthase 1): modulator
- PTGS2 (prostaglandin-endoperoxide synthase 2): modulator
- SLC6A2 (solute carrier family 6 member 2): biochemical pActivity 4.77
- SLC6A3 (solute carrier family 6 member 3): biochemical pActivity 4.92

Compound: MORNIFLUMATE
